Transcription factor: OTX2 (orthodenticle homeobox 2)
Species: Homo sapiens
Database: ChEA3, Enrichr query co-occurrence library
Content: the 300 genes that most often appear with the factor in gene lists submitted for enrichment analysis

Co-occurring genes (295):
ZIC3, ZIC2, SOX2, ZIC1, PAX6, GBX2, EOMES, IGFBP2, LHX1, ZIC5, IRX2, SULF1, SFRP2, PITX2, BMP7, SOX11, CXCR4, SFRP1, FOS, SALL1, CYP26A1, LEF1, PTP4A3, EGR1, CBLN1,
DLK1, SALL4, VAT1L, NEUROD1, BCL11A, MEIS1, KIT, MSX1, ELAVL2, OTX1, SHISA2, CRABP1, TCF7L2, PRDM14, POU5F1, DNMT3B, GJA1, SOX17, MEIS2, EBF3, MYCN, WFDC2, EPHA4, SALL3, FGFR2,
SOX3, FZD7, ENPP2, CACNA1A, NR2F2, EBF2, GATA3, ZIC4, LEFTY2, SLC6A2, LMX1A, SOX9, IRX3, PDGFRA, KDR, PCDH8, EBF1, CXXC1, CNTNAP2, GPC4, SEMA6A, LPAR1, CLIC6, KRT18, EPCAM,
SP8, NEFL, SLIT2, ZFP42, LHX5, NCOA3, CHEK2, FZR1, RPRM, LIN28A, IGF2, CCND1, TFAP2A, ESRRG, ID3, SIX3, PAX3, SIX1, PROX1, EN2, FOXA2, ID2, NNAT, STMN2, KIF1A,
AURKB, ISL1, LHX2, POU3F2, INSM1, FOXG1, NELL2, PROM1, BHLHE40, CADM1, TGIF1, FZD2, NR5A2, LRP2, CRMP1, FOLR1, FOXB1, DUSP6, FST, IGSF21, GABRB3, TTR, FRZB, POU3F1, GLI2,
CXCL12, SP5, BMP4, FGFR1, RGMA, GATA4, SOX1, TFAP2C, TFAP2B, FOXD3, NANOG, PRDM1, RARB, POU4F1, PXDN, NR4A2, HOOK2, VIM, TBX3, IRX1, FEZF2, ALDH1A2, MSX2, SOX21, COL4A2,
SLC7A3, NFIB, PRDM16, ALPL, MYB, LHX9, LHFPL3, MN1, CDH15, RBM47, CRIPTO, EDNRB, GATA6, TUBB2B, GAD1, RORA, JARID2, NR2E1, LIN28B, ETV1, BDNF, HEY2, HOOK1, COL2A1, PTCH1,
LGALSL, PMEL, DLEC1, IGFBP5, PIPOX, RBFOX1, CGNL1, SEMA5B, CCN2, TCF7L1, EMX2, TNC, LINGO1, IGFBP3, COCH, PMAIP1, NPTX2, TOX3, ZEB2, EFNB2, ACTA1, SGK1, ONECUT2, TWIST1, GLI3,
TENM4, DDIT4, L1TD1, ZFHX3, ETV5, TBR1, BARHL2, RUNX1T1, SLC6A15, NTN1, BMP2, TBX15, CADPS2, APOE, ARID4A, MEF2C, PAX7, CRABP2, EGR2, BCL11B, DCLK1, RFX4, CYP1B1, MRTFA, NRXN1,
CDKN1A, MECOM, PCDH10, CELSR1, CLDN6, FOXC1, WNT5A, SERPINE2, FZD9, PODXL, FOXA1, ID1, CCN1, HAND1, NPY, VSIG2, KRT8, FZD5, KIF5C, GATA2, CDKN1C, NTRK2, NR2F1, DLL1, TRPM3,
LRIG1, PLPPR3, CAMKV, DAB1, GRIK3, PCDH7, JAG1, SALL2, PDZRN3, FEZF1, FOXC2, SHOX2, OLIG3, LEFTY1, TRIM71, ETV4, ID4, NEFM, EN1, MPPED2, NEUROG2, FOXJ1, SOSTDC1, OLIG2, TTYH1,
IRX5, SOX4, LAMA1, COL1A1, ELMO1, MYC, CASZ1, CLDN11, IFITM1, FAT1, CALB2, GPC3, EFEMP1, ENC1, ONECUT1, LGALS12, POU3F3, BHLHE22, GRM4, LRIG3
